Organism: Mus musculus
Source: Gene Ontology annotations
Aspect: biological process
Evidence codes: IBA biological aspect of ancestor; IDA direct assay; IEA electronic annotation; IMP mutant phenotype; ISO sequence orthology; ISS sequence or structural similarity; NAS non-traceable author statement

Genes annotated directly (13):
- Bcl10 (B cell leukemia/lymphoma 10): involved in, NAS PMID:16432253
- Cd48 (CD48 antigen): involved in, ISO
- Chga (chromogranin A): involved in, ISS; IEA; ISO
- Fcer1g (Fc receptor, IgE, high affinity I, gamma polypeptide): acts upstream of or within, IDA PMID:14764707; IMP PMID:14764707
- Fcgr3 (Fc receptor, IgG, low affinity III): acts upstream of or within, IDA PMID:8552190; IMP PMID:8769481
- Ighe (Immunoglobulin heavy constant epsilon): acts upstream of or within, IDA PMID:8552190; IDA PMID:8769481
- Lcp2 (lymphocyte cytosolic protein 2): acts upstream of or within, IMP PMID:15153494 | involved in, IBA
- Lilrb4b (leukocyte immunoglobulin-like receptor, subfamily B, member 4B): involved in, IDA PMID:11046024
- Mrgprb1 (MAS-related GPR, member B1): involved in, ISO
- Mrgprb2 (MAS-related GPR, member B2): involved in, IDA PMID:25517090; ISO
- Ndrg1 (N-myc downstream regulated gene 1): acts upstream of or within, IDA PMID:12804568
- Rhoh (ras homolog family member H): involved in, IDA PMID:19124738
- Tlr4 (toll-like receptor 4): involved in, NAS PMID:11490012; NAS PMID:11739561

Shown not to apply (2):
- Fcgr2b (Fc receptor, IgG, low affinity IIb): acts upstream of or within, IDA PMID:8769481
- Fyb1 (FYN binding protein 1): acts upstream of or within, IMP PMID:15153494

Further genes annotated to more specific terms (22):
- Scn11a (sodium channel, voltage-gated, type XI, alpha)
- Gnaq (guanine nucleotide binding protein, alpha q polypeptide)
- Snap23 (synaptosomal-associated protein 23)
- Btk (Bruton agammaglobulinemia tyrosine kinase)
- Pla2g3 (phospholipase A2, group III)
- Milr1
- Gpr15lg (G protein coupled receptor 15 ligand)
- Nr4a3 (nuclear receptor subfamily 4, group A, member 3)
- Adora3 (adenosine A3 receptor)
- Cbl (Cbl proto-oncogene)
- Kit (Kit proto-oncogene receptor tyrosine kinase)
- Ywhaz (tyrosine 3-monooxygenase/tryptophan 5-monooxygenase activation protein, zeta polypeptide)
- Rab44 (RAB44, member RAS oncogene family)
- Clnk (cytokine-dependent hematopoietic cell linker)
- Slc18a2 (solute carrier family 18 (vesicular monoamine), member 2)
- Lyn (Lyn proto-oncogene, Src family tyrosine kinase)
- Rasgrp1 (RAS guanyl releasing protein 1)
- Gnai1 (G protein subunit alpha i1)
- Mrgprx2 (MAS-related GPR, member X2)
- Fcer1a (Fc receptor, IgE, high affinity I, alpha polypeptide)
- Grp (gastrin releasing peptide)
- Cd300a (CD300A molecule)

GO term: mast cell activation
The change in morphology and behavior of a mast cell resulting from exposure to a cytokine, chemokine, soluble factor, or to (at least in mammals) an antigen which the mast cell has specifically bound via IgE bound to Fc-epsilonRI receptors.
Identifier: GO:0045576
Parent terms: is a myeloid leukocyte activation
Child terms with annotated genes: mast cell activation involved in immune response (26)
